Gene list: GOBP_POSITIVE_REGULATION_OF_PROTEIN_AUTOPHOSPHORYLATION
Species: Mus musculus
Database: MSigDB 2026.2.Mm, GO biological process
Description: positive regulation of protein autophosphorylation
Exact source: GO:0031954

Members (13):
- Ctnnd1 (catenin delta 1)
- Iqgap1 (IQ motif containing GTPase activating protein 1)
- Nek10 (NIMA (never in mitosis gene a)- related kinase 10)
- Ngf (nerve growth factor)
- Nrg1 (neuregulin 1)
- Prlr (prolactin receptor)
- Rap2a (RAS related protein 2a)
- Rap2b (RAP2B, member of RAS oncogene family)
- Rap2c (RAP2C, member of RAS oncogene family)
- Rassf2 (Ras association (RalGDS/AF-6) domain family member 2)
- Tom1l1 (target of myb1-like 1 (chicken))
- Vegfa (vascular endothelial growth factor A)
- Vegfc (vascular endothelial growth factor C)
